Organism: Mus musculus
Source: CellMarker 2.0
Tissue: Brain
Condition: Glioblastoma

Marker genes (3):
- Entpd1 (ectonucleoside triphosphate diphosphohydrolase 1): experiment (PMID 32764562)
- CD8: experiment (PMID 32764562)
- Itgae (integrin alpha E, epithelial-associated): reported as CD103; experiment (PMID 32764562)

Cell type: Tumor-reactive CD8+ T cell, Brain, Glioblastoma
Papers: Immune phenotyping of diverse syngeneic murine brain tumors identifies immunologically distinct types. Nature communications 2020 (PMID 32764562)
